GO term: CCR4-NOT complex binding
Species: Drosophila melanogaster
Database: Gene Ontology annotations
Description: Binding to a CCR4-NOT complex.
Identifier: GO:1905762
Parent terms: is a protein-containing complex binding
Aspect: molecular function
Evidence codes: IBA biological aspect of ancestor; IDA direct assay

Genes annotated directly (2):
- Marf1 (Meiosis regulator and mRNA stability factor 1): enables, IDA PMID:30279526; IBA
- pum (pumilio): enables, IDA PMID:31863588
